blood microparticle
Bos taurus, Gene Ontology annotations

A phospholipid microvesicle that is derived from any of several cell types, such as platelets, blood cells, endothelial cells, or others, and contains membrane receptors as well as other proteins characteristic of the parental cell. Microparticles are heterogeneous in size, and are characterized as microvesicles free of nucleic acids.

Identifier: GO:0072562
Synonyms: cell membrane microparticle
Parent terms: is a cellular anatomical structure; part of extracellular region
Child terms with annotated genes: endothelial microparticle (1)
Aspect: cellular component
Evidence codes: IBA biological aspect of ancestor; ISS sequence or structural similarity

Genes annotated directly (2):
- HP (haptoglobin): is active in, IBA
- TGFB1 (transforming growth factor beta 1): located in, ISS

Further genes annotated to more specific terms (1):
- ENG (endoglin)
